# axonemal microtubule

Organism: Bos taurus
Source: Gene Ontology annotations
Aspect: cellular component
Evidence codes: IBA biological aspect of ancestor; IDA direct assay; IEA electronic annotation; ISS sequence or structural similarity

A microtubule in the axoneme of a eukaryotic cilium or flagellum; an axoneme contains nine modified doublet microtubules, which may or may not surround a pair of single microtubules.

Genes annotated directly (35):
- EFHC1 (EF-hand domain containing 1): is active in, IBA | located in, IDA PMID:34715025; IEA
- CFAP53 (cilia and flagella associated protein 53): located in, IDA PMID:34715025
- PACRG (parkin coregulated): located in, IDA PMID:34715025; IEA
- EFHB (EF-hand domain family member B): is active in, IBA | located in, IDA PMID:34715025; IEA
- CFAP95 (cilia and flagella associated protein 95): located in, IDA PMID:34715025; IEA
- SPAG8 (sperm associated antigen 8): located in, IDA PMID:34715025; IEA | is active in, IBA
- ENKUR (enkurin, TRPC channel interacting protein): is active in, IBA | located in, IDA PMID:34715025; IEA
- CFAP144 (cilia and flagella associated protein 144): located in, ISS
- TEKT4 (tektin 4): located in, IDA PMID:34715025
- CIMIP2C (ciliary microtubule inner protein 2C): located in, ISS; IEA
- CFAP45 (cilia and flagella associated protein 45): located in, IDA PMID:34715025; IEA
- CFAP52 (cilia and flagella associated protein 52): located in, IDA PMID:34715025; IEA
- SAXO1 (stabilizer of axonemal microtubules 1): is active in, IBA | located in, IEA
- PIERCE2 (piercer of microtubule wall 2): located in, IDA PMID:34715025; IEA
- EFHC2 (EF-hand domain containing 2): is active in, IBA | located in, IDA PMID:34715025; IEA
- TEKTIP1 (tektin bundle interacting protein 1): located in, IDA PMID:34715025
- PIERCE1 (piercer of microtubule wall 1): located in, IDA PMID:34715025; IEA
- ARL6 (ADP ribosylation factor like GTPase 6): located in, IDA PMID:20603001
- CFAP276 (cilia and flagella associated protein 276): located in, IDA PMID:34715025
- TEKT1 (tektin 1): located in, IDA PMID:34715025
- CFAP161 (cilia and flagella associated protein 161): located in, IDA PMID:34715025; IEA
- TEKT2 (tektin 2): located in, IDA PMID:34715025; IEA
- IFT70B (tetratricopeptide repeat domain 30B): located in, IEA | is active in, IBA
- CFAP107 (cilia and flagella associated protein 107): is active in, IBA | located in, IDA PMID:34715025
- CIMIP2B (ciliary microtubule inner protein 2B): located in, IDA PMID:34715025; IEA
- TEKT3 (tektin 3): located in, IDA PMID:34715025; IEA
- CEP162 (centrosomal protein 162): is active in, IBA | located in, IEA
- CFAP126 (cilia and flagella associated protein 126): located in, IDA PMID:34715025
- CFAP210 (cilia and flagella associated protein 210): located in, IDA PMID:34715025; IEA | is active in, IBA
- RIBC2 (RIB43A domain with coiled-coils 2): located in, IDA PMID:34715025; IEA
- CFAP20 (cilia and flagella associated protein 20): is active in, IBA | located in, IDA PMID:34715025; IEA
- CFAP141 (cilia and flagella associated protein 141): located in, IDA PMID:34715025; IEA
- IFT70A (tetratricopeptide repeat domain 30A): is active in, IBA
- MNS1 (meiosis specific nuclear structural 1): located in, IDA PMID:34715025
- NME7 (NME/NM23 family member 7): is active in, IBA | located in, IDA PMID:34715025; IEA

Genes annotated directly: located in, IEA (5):
CFAP77, KIF9, SPACA9, TUBA1A, TUBB4B

Further genes annotated to more specific terms (13):
CFAP206, CFAP68, CFAP90, CIMIP2A, EFCAB6, RIBC1, SAXO4, SPMIP10, SPMIP11, SPMIP8, SPMIP9, TEKT5, TEKTL1

Identifier: GO:0005879
Parent terms: is a cytoplasmic microtubule; part of axoneme
Child terms with annotated genes: A axonemal microtubule (43)
